# GOBP_NUCLEOSIDE_TRIPHOSPHATE_METABOLIC_PROCESS

Organism: Homo sapiens
Source: MSigDB 2026.2.Hs, GO biological process

nucleoside triphosphate metabolic process

Members (250):
ABCC6, ACTN3, ADCY10, ADPGK, AK1, AK2, AK3, AK4, AK5, ALDOA, ALDOB, ALDOC, AMPD2, AMPD3, ANTKMT, APP, ARL2, ARNT, ATP1A2, ATP1B1, ATP5F1A, ATP5F1B, ATP5F1C, ATP5F1D, ATP5F1E,
ATP5F1EP2, ATP5IF1, ATP5MC1, ATP5MC2, ATP5MC3, ATP5ME, ATP5MF, ATP5MG, ATP5MGL, ATP5MJ, ATP5MK, ATP5PB, ATP5PD, ATP5PF, ATP5PO, ATP6V0C, ATP6V1A, ATP6V1B1, ATP6V1B2, ATPSCKMT, BAD, BEND3, BPGM, CAD, CBFA2T3,
CLPX, COX11, CTNS, CTPS1, CTPS2, DCTPP1, DHODH, DNAJC30, DNM1L, EFL1, EIF6, ENO1, ENO2, ENO3, ENO4, ENPP1, ENPP3, ENTPD4, ENTPD7, EP300, FBP1, FIGNL1, FIS1, FLCN, FOXK1,
FOXK2, GAPDH, GAPDHS, GCK, GCKR, GIMAP7, GIT1, GNAI3, GPI, GTPBP1, HDAC4, HIF1A, HK1, HK2, HK3, HKDC1, HNF1A, HSPA1A, HSPA1B, HSPA8, IFNG, IGF1, IL4, IMPDH1, IMPDH2,
INS, INSR, ITPA, JMJD8, LDHA, LDHC, LRRK2, MAP2K1, MFN1, MIMS2, MIR675, MLST8, MLXIPL, MT-ATP6, MT-ATP8, MT-ND1, MT-ND2, MT-ND3, MT-ND4, MT-ND4L, MT-ND5, MT-ND6, MTOR, MYH3, MYH4,
MYH6, MYH7, MYH8, NADK, NCOR1, NDUFA1, NDUFA10, NDUFA11, NDUFA12, NDUFA13, NDUFA2, NDUFA3, NDUFA5, NDUFA6, NDUFA7, NDUFA8, NDUFA9, NDUFAB1, NDUFB1, NDUFB10, NDUFB11, NDUFB2, NDUFB3, NDUFB4, NDUFB5,
NDUFB6, NDUFB7, NDUFB8, NDUFB9, NDUFC1, NDUFC2, NDUFS1, NDUFS2, NDUFS3, NDUFS4, NDUFS5, NDUFS6, NDUFS7, NDUFS8, NDUFV1, NDUFV2, NDUFV3, NME1, NME2, NME3, NME4, NME5, NME6, NME7, NME9,
NMNAT1, NT5E, NUDT2, NUDT5, NUPR1, OGT, OLA1, OPA1, P2RX7, PARG, PARP1, PFKFB1, PFKFB2, PFKFB3, PFKFB4, PFKL, PFKM, PFKP, PGAM1, PGAM2, PGAM4, PGK1, PGK2, PGM1, PID1,
PINK1, PKLR, PKM, PPARA, PPP2CA, PRKAA1, PRKAA2, PRKACA, PRKAG1, PRKAG2, PRKAG3, PRKN, PRXL2C, PSEN1, RAB23, RAN, RHOQ, RPTOR, SDHA, SDHB, SDHC, SDHD, SIRT6, SLC25A13, SLC2A6,
SLC4A4, SMPDL3A, SPHK2, SRC, STAT3, STING1, STOML2, TAFAZZIN, TGFB1, TIGAR, TMSB4X, TPI1, TREM2, TRIM63, TSPO, UCHL1, UCK1, UCK2, UCKL1, UCP2, UMPS, VCP, VPS9D1, ZBTB20, ZBTB7A

Exact source: GO:0009141
